# shelterin complex

Organism: Homo sapiens
Source: Harmonizome dataset GO Cellular Component Annotations 2023
Set type: cellular component
Association: gene-cellular component associations from curated gene annotations
Measurement: association by literature curation

A nuclear telomere cap complex that is formed by the association of telomeric ssDNA- and dsDNA-binding proteins with telomeric DNA, and is involved in telomere protection and recruitment of telomerase. The complex contains TRF1, TRF2, POT1, RAP1, TIN2 and TPP1 in mammalian cells, and Pot1, Tpz1, Ccq1, Poz1, Rap1, Rif1, Rif2and Rap1 in Schizosaccharomyces. Taz1 and Rap1 (or their mammalian equivalents) form a dsDNA-binding subcomplex, Pot1 and Tpz1 form an ssDNA-binding subcomplex, and the two subcomplexes are bridged by Poz1. (Gene Ontology, GO_0070187)

Genes (6):
ACD, POT1, TERF1, TERF2, TERF2IP, TINF2

Link: http://amigo.geneontology.org/amigo/term/GO:0070187
